Organism: Homo sapiens
Source: miEAA, NPInter mature

microRNAs (23):
hsa-miR-1224-3p, hsa-miR-1251-5p, hsa-miR-144-3p, hsa-miR-188-3p, hsa-miR-18a-3p, hsa-miR-18b-5p, hsa-miR-199a-5p, hsa-miR-199b-5p, hsa-miR-214-5p, hsa-miR-217-5p, hsa-miR-3129-5p, hsa-miR-367-3p, hsa-miR-373-3p, hsa-miR-4735-5p, hsa-miR-485-3p, hsa-miR-490-3p, hsa-miR-582-3p, hsa-miR-665, hsa-miR-6866-3p, hsa-miR-6884-5p, hsa-miR-7-2-3p, hsa-miR-92a-1-5p, hsa-miR-92b-3p

microRNA set: NONHSAG048736
